gyrate atrophy
Homo sapiens, DISEASES (Jensen lab), knowledge channel; confidence from 1 to 5

Progressive, autosomal recessive, diffuse atrophy of the choroid, pigment epithelium, and sensory retina that begins in childhood.

Identifier: DOID:1415
Synonyms: GACR; gyrate atrophy of choroid and retina; Gyrate Atrophy of Choroid and Retina with Pyridoxine-Responsive Ornithinemia; gyrate atrophy of the choroid and/or retina; Gyrate Atrophy of the Choroid and Retina; gyrate atrophy of the retina
Parent terms: is a choroid disease; is a Hereditary Eye Diseases

Genes annotated directly (1):
- OAT (ornithine aminotransferase): confidence 5, MedlinePlus
